GO term: positive regulation of glial cell proliferation
Species: Macaca mulatta
Database: Gene Ontology annotations
Description: Any process that activates or increases the rate or extent of glial cell proliferation.
Identifier: GO:0060252
Parent terms: is a positive regulation of cell population proliferation; is a positive regulation of gliogenesis; is a regulation of glial cell proliferation
Regulates: positively regulates glial cell proliferation
Aspect: biological process
Evidence codes: IEA electronic annotation

Genes annotated directly: involved in, IEA (6):
- PRKCI (protein kinase C iota)
- PLAG1 (PLAG1 zinc finger)
- IL1B (interleukin 1 beta)
- IL6 (interleukin 6)
- TNF (tumor necrosis factor)
- PRKCH (protein kinase C eta)
